Organism: Homo sapiens
Source: Harmonizome dataset TargetScan Predicted Nonconserved microRNA Targets
Set type: microRNA
Association: target gene-microRNA associations predicted using nonconserved miRNA seed sequences
Measurement: association by computational motif search

Genes (710):
STOML3, TMEM14EP, DLL4, TIMP4, SLCO4C1, H2BC5, ENTREP1, ASPH, WDR77, GAL3ST3, SWAP70, LEPR, MAN2B2, TIMM8B, GCNA, IL31, EIF2S1, TTC33, PSG11, CYP7B1, ISYNA1, PSG1, PSG2, PSG5, B3GNT2,
VEPH1, AKT3, ACP1, VPS53, ARHGAP18, TAF11, VSIG4, ANKRD20A3P, PELI2, RPS4X, MRPL15, AADAT, RIPK4, FKBP3, POLR2C, SRL, UBE3A, LRP2, CRIM1, SYNJ1, CT55, HOXD4, RGSL1, ZWINT, CCNY,
MGAT1, C1RL, COX6A1, DSN1, FSTL4, SYNPO, CLSTN1, SERP2, RPRD2, SLC4A9, ANKRD27, ANKRD26, C6orf47, MAPRE1, P2RY8, ZRANB1, STIL, RNF103, PPM1H, TNIK, DHFR, PHF12, SLC25A40, CSMD3, NPC1L1,
MANBA, DCHS2, GMPPB, PBX2, PRDM14, FBLN1, LINC02915, STRADA, ALCAM, PLEKHG7, NEU1, DPYD, MAP3K14, PSG8, ITGA7, HIRA, ADAM12, PSG7, PSG4, DAW1, MAPKAPK2, WDR26, AVPR2, DENND2D, POP4,
TFEB, PAGR1, TRIM56, SGK2, PAQR8, CD70, ZNF614, SPIRE2, CIMAP3, C16orf82, SYK, NEU3, CGN, NCAM1, MUL1, FKRP, RNPS1, BCDIN3D, GDF5, RGS19, TMEM119, TRIM9, CD247, EHD4, TMPRSS6,
CYB5R1, CEACAM6, SAMD8, XRCC3, TC2N, DCLRE1C, PARVB, BRF1, TRAPPC9, MAPK7, KANK3, RFC2, FGD6, RFTN2, ZNF662, SLC22A12, ARF1, EPB41L4B, CCDC88B, KLHDC8A, AKTIP, ATG9B, EZR, LYSMD4, SLC24A5,
LPAR2, SPTBN5, SF3B3, MTNR1B, TAOK2, GGT5, BAIAP3, PCDHB11, HAVCR2, TRIM66, TTLL11, TNFRSF1B, ISG20L2, CAPRIN1, ARHGEF39, MMP11, LUZP2, FBN3, WNT7A, FGF3, FGF7, FGFR2, CT45A5, TNFRSF8, CTSZ,
SLC35H1, TRAF1, RAPGEF1, GALE, PRX, PGS1, SYNGR1, DNAJC18, GYPC, CCR2, BEST1, GIMAP8, SLC20A1, PRRX1, SYNDIG1L, ZNF341, PDHA1, MOCS1, WHRN, RAC3, NBPF4, IREB2, N4BP3, RPP25, ZNF30,
ABCA2, ADAMTS15, LDLRAD2, RP9, LYN, RBSN, MSANTD1, TMEM198, SPNS3, SSTR5, LETM1, OXER1, SFMBT1, COQ7, BACE2, HGS, CNTNAP2, TMEM80, PBLD, CRY2, VEZF1, TREM1, TMED3, MATN1, CRHR2,
SCRN1, KCTD20, ABCG8, RSAD1, SYT12, ZNF875, SERINC1, ITSN2, CLMB, DFFA, DUSP2, MVD, KLHL3, CEMIP, CST5, CHKA, SRGN, PTPN22, NBPF14, ZNF786, OPRL1, JMY, LINC02872, KLHL14, SORL1,
COG2, DCAF5, OPN5, GGA3, ARSD, OSBPL10, PPM1D, USB1, ZNF599, STEAP3, GPA33, TXNDC15, TPD52L2, TMEM222, CTC1, NGEF, LMTK1, VPS26B, MKI67, SHPRH, HAS3, HS2ST1, CD101, BET1L, GSTM4,
AKAP12, ST13, PIK3C2B, GAB2, PPCDC, AMER3, EPPIN-WFDC6, PDCD2, SIK2, FHAD1, SLC25A42, TSR3, ZNF365, MED31, RAD23A, PGAP4, IRAK3, COL4A4, LRRC47, GSDMB, LRATD1, FOXL1, FASTKD2, SHISA4, CYGB,
NCOA2, PPARD, ENSA, CLCN2, ETV4, PCARE, CDK10, CDH1, KRT74, ITGA4, DIP2A, RIC1, RORB, CAPZA1, RIMBP3B, RIMBP3C, ACVRL1, TECPR2, ASAP3, MARCHF1, MEX3A, C1orf226, CLSTN2, RNF222, PANK3,
STON1, PDPR, RIMBP3, PKP1, PML, RAB3GAP1, NUDT16, IL16, C1QTNF1, NYNRIN, EOGT, RCSD1, SFXN5, CMTR1, ELF2, DRP2, RPL15, ZNF71, ATG4B, SLC16A7, LRCH4, SLC25A47, GIMAP4, TRH, ASIC1,
SHROOM2, LAMC1, HSPA12B, CEP85, LAPTM5, FGFR1, DIPK1A, TRIM68, SLC36A1, LRIT2, WIPF2, LRRC66, LMLN, ADD2, OBSCN, NIPA1, TELO2, KBTBD11, HOPX, TPPP, EMX2, NRBP2, CERCAM, SRRM5, MRPL19,
C16orf54, PHC1, SLC16A1, PLET1, NDFIP2, NUP43, TRIM29, HIP1, NUP98, AFF2, CORO2A, KCTD5, RASGEF1C, MUC15, HDAC6, C1QBP, KLC2, WDR72, NR5A2, CDON, DHRS7C, LY9, SRP72, CDH8, CDRT4,
PPIC, PRR15L, BIRC5, MAPK4, GPSM1, POU5F1B, CBX6, FAM131A, SEC14L1, RASL12, FANCI, FAM219B, RNMT, PARD3, PCMT1, MAPDA, PIGY, H2BC21, JAK3, ORMDL1, CST8, CNPY4, ZNF33B, SNX29, FAM43B,
CAND1, KLK2, APBA2, DTWD2, NKTR, RMDN1, TVP23C-CDRT4, PARP9, CEACAM19, MID1, GLYCTK, C22orf39, RAB39B, LRCH1, ERCC8, ZYG11B, BCLAF1, PRRT2, NFKBIE, PRR15, KIAA1614, GPR132, PKNOX2, SPOCK2, TMEM268,
CYBC1, C2CD2, VEGFD, SRSF7, PIWIL1, NDE1, TNFRSF21, PAQR9, ITGB3BP, GID4, PODN, CEP41, FAM199X, HLA-DOA, PSMD9, RASSF6, SLC25A22, LRRC19, XPO5, ETV6, CHMP1B, ZNF33A, CDIP1, ZNF518B, SCN4B,
IP6K2, TUB, EXOC7, ATP8B2, BSPRY, GRHL1, PTPRZ1, MRRF, KIRREL2, PARD6A, NAA60, LINC01565, AZIN2, ACTR2, LYPD6B, NMNAT3, CALHM1, WNT4, DHRS3, POLR3E, P2RY2, SRSF6, PRKRIP1, TAP2, H2AZ2,
IL12B, KRT82, KITLG, CAPN2, NEK5, ABLIM1, DAPP1, UBD, GCOM1, CTPS2, MAOA, ZNF234, GLOD4, ARAF, LRP4, ARMC7, NAPEPLD, NOL6, PREB, ZFPL1, KLHL5, FABP2, CLEC16A, PTGES2, ZNF318,
EDA2R, MAGIX, SP100, GEMIN4, CDC14A, C1QL3, POLR2M, SIDT1, ATP6V0E2, NCAN, BMX, TIGIT, ANOS1, PDE4C, MAN2A2, RASSF5, RTL9, CEBPA, TMEM101, KIDINS220, POLD4, MYO1D, DDX20, PRR23A, TXNRD1,
UPB1, SKP2, TULP3, PDLIM2, GPN1, ZBED11, PCBD2, MAPK13, GATD3, ZBTB20, CLASP2, EIF3L, PARPBP, DMRTC2, GDI2, DHODH, DAZAP2, ZFYVE16, FCRL5, DCAF16, TCEANC2, MACROH2A2, CD160, TMEM143, SETD4,
DOP1B, FAM180A, HCAR1, SEMA4A, CCDC102B, PNPLA5, PITRM1, YBEY, EPHA7, MOK, ARFGEF1, SORD, P3H3, MAB21L3, GLT1D1, MCCD1, WBP11, P2RY11, DHCR7, ILDR2, TMEM40, PHAX, CLDN16, PCDH15, CBX1,
BCL2L1, ZNF865, MYO5A, IL1RN, ARFRP1, MLX, ABCB5, TSTD3P, DUOX2, AFG1L, RANBP6, ARRB2, B3GALT1, ZP4, XK, ZNHIT1, CYB5R5, EDA, VPS26A, TMEM167B, SIK3, UAP1, RNF145, RNF7, CCN2,
BLTP3A, FADS6, SS18L2, TBC1D28, SERPINA10, PPAN-P2RY11, TRARG1, FNBP1L, TTLL12, RRP1B, TENM4, BRICD5, PRKCA, CAND2, RSPO2, FAM170B, KANSL2, B3GNT7, NBPF15, STK38, TNFAIP1, KCNK15, EML2, PRDM12, SERPINA4,
SLC35A5, DPYSL4, CPLANE2, PRKX, SCNM1, UFSP1, PDE4DIP, RGPD1, CA12, C1orf21, KLF5, SLC10A2, FAXDC2, SH3RF1, FAXC, GUCY2D, LOXL3, PALS1, DNAJC30, TMEM63A, STMP1, ITGB3, DCTN4, CHLSN, CYYR1,
ZNF431, BCKDHA, BLMH, OGDH, DIPK2B, OR10J1, AMZ1, SYT6, IFNLR1, TM7SF3, ITGB8, ZSWIM3, C20orf173, TRIM65, PWWP2A, DNAJC9, LPAR4, SCNN1A, LMO3, CD84, TNFAIP8L2-SCNM1, DNALI1, ZNF714, YTHDC1, ELP6,
TSLIG3B, CCDC3, IL7R, ME2, COLEC11, YRDC, KCNF1, TEPSIN, ZNF670, ABT1

Gene set: hsa-miR-4722-3p
Link: http://www.targetscan.org/cgi-bin/targetscan/vert_70/targetscan.cgi?mirg=hsa-miR-4722-3p
